craniosynostosis 4
Rattus norvegicus, Rat Genome Database disease ontology annotations

A craniosynostosis that has material basis in heterozygous mutation in the ERF gene on chromosome 19q13.

Identifier: DOID:0061012
Synonyms: CRS4
Parent terms: is a autosomal dominant disease; is a craniosynostosis
Evidence codes: ISO sequence orthology

Genes annotated directly (1):
- Erf (Ets2 repressor factor): ISO from OMIM; ISO from ClinVar PMID:23354439
